Tietze's syndrome
Xenopus tropicalis, Alliance of Genome Resources disease annotations

A cartilage disease that is characterized by localized tenderness and non-suppurative swelling, typically associated with the 2nd or 3rd costal cartilages unilaterally caused by inflammation of one or more of the costal cartilages and that has symptom anterior chest pain.

Identifier: DOID:14021
Synonyms: costal chondritis; costalchondritis; costochondral junction syndrome; costochondritis; slipping rib syndrome; Tietze's disease
Parent terms: is a cartilage disease; is a syndrome
Evidence codes: IEA electronic annotation

Associated genes (1):
- mitf (melanocyte inducing transcription factor): implicated via orthology, IEA based on MITF (Hsa)
